Regulon: NAC105 binding targets
Species: Arabidopsis thaliana
Database: Plant Cistrome DAP-seq (O'Malley et al. 2016)
Family: NAC
Product: NAC domain containing protein 105
GEO sample: GSM1925604
Assay: DAP-seq on PCR-amplified, unmethylated leaf genomic DNA
Peaks: 3219
Target rule: peak summit from 1,000 bp upstream to 200 bp downstream of the gene start

Genes with a peak near their start (1010):
A7, AAC3, AAE15, AARE, ABAP1, ABCA3, ABCA7, ABCB11, ABCB3, ABCC10, ABCC7, ABCG35, ABCI16, ABO6, ACP1, ACR8, AFO, AGL101, AGL103, AGL105, AGL50, AGL86, AGP21, AGP6, AIG1,
AIP3, AIRP1, ALIS1, ANAC087, ANNAT4, ANX2, AOX1B, AOX2, APG5, APX3, APX5, ARI10, ARI12, ARI16, ARO1, ARV1, ASN3, AT1G01170, AT1G01180, AT1G01390, AT1G01630, AT1G02670, AT1G02710, AT1G03230, AT1G03670,
AT1G03960, AT1G03990, AT1G04340, AT1G04380, AT1G08040, AT1G08790, AT1G08910, AT1G09300, AT1G09370, AT1G09794, AT1G10050, AT1G10090, AT1G10800, AT1G10810, AT1G11100, AT1G11110, AT1G11240, AT1G11800, AT1G12290, AT1G12850, AT1G12855, AT1G13200, AT1G13640, AT1G13920, AT1G14250,
AT1G14970, AT1G15860, AT1G16225, AT1G16770, AT1G16858, AT1G16860, AT1G16905, AT1G17620, AT1G19390, AT1G19620, AT1G20120, AT1G20520, AT1G21470, AT1G21695, AT1G21790, AT1G22080, AT1G22660, AT1G23460, AT1G23510, AT1G23520, AT1G23530, AT1G23560, AT1G24580, AT1G25260, AT1G26270,
AT1G26390, AT1G26410, AT1G26650, AT1G26730, AT1G26800, AT1G27050, AT1G27470, AT1G27480, AT1G28000, AT1G28160, AT1G28260, AT1G28700, AT1G29025, AT1G29100, AT1G29465, AT1G29640, AT1G30830, AT1G30910, AT1G31550, AT1G31720, AT1G31935, AT1G32160, AT1G32250, AT1G32470, AT1G32910,
AT1G33090, AT1G33670, AT1G33925, AT1G34110, AT1G34490, AT1G34575, AT1G35330, AT1G35420, AT1G36070, AT1G42120, AT1G43630, AT1G44120, AT1G45688, AT1G47885, AT1G48400, AT1G48510, AT1G48870, AT1G49110, AT1G49560, AT1G49900, AT1G50070, AT1G50120, AT1G50470, AT1G50870, AT1G50890,
AT1G50970, AT1G51650, AT1G53550, AT1G53625, AT1G53660, AT1G53705, AT1G53815, AT1G53820, AT1G53930, AT1G54220, AT1G56060, AT1G56400, AT1G57565, AT1G58037, AT1G58120, AT1G58122, AT1G58245, AT1G59865, AT1G60240, AT1G60505, AT1G60750, AT1G61610, AT1G62170, AT1G62520, AT1G62690,
AT1G63010, AT1G63530, AT1G63535, AT1G63855, AT1G64010, AT1G64020, AT1G64625, AT1G65150, AT1G65170, AT1G65570, AT1G66130, AT1G66430, AT1G67000, AT1G67020, AT1G67520, AT1G67855, AT1G67856, AT1G69790, AT1G70420, AT1G70640, AT1G71940, AT1G72620, AT1G72645, AT1G72800, AT1G73340,
AT1G74360, AT1G74610, AT1G74620, AT1G74800, AT1G74820, AT1G74870, AT1G75090, AT1G75280, AT1G75860, AT1G75870, AT1G76892, AT1G77480, AT1G77890, AT1G78520, AT1G78720, AT1G78940, AT1G79480, AT1G79570, AT1G80245, AT1G80250, AT1G80620, AT2G01010, AT2G01023, AT2G01920, AT2G05320,
AT2G05430, AT2G05786, AT2G05790, AT2G07687, AT2G08986, AT2G15130, AT2G15300, AT2G15325, AT2G15640, AT2G15730, AT2G15740, AT2G15880, AT2G17710, AT2G18193, AT2G18196, AT2G18330, AT2G18720, AT2G18721, AT2G18860, AT2G19090, AT2G19320, AT2G20030, AT2G20500, AT2G21760, AT2G22580,
AT2G23060, AT2G23834, AT2G25330, AT2G25360, AT2G26490, AT2G27410, AT2G27505, AT2G27730, AT2G27740, AT2G28270, AT2G28570, AT2G28605, AT2G29040, AT2G29300, AT2G29360, AT2G29790, AT2G29870, AT2G29930, AT2G30550, AT2G31345, AT2G31390, AT2G31410, AT2G31700, AT2G31990, AT2G32600,
AT2G32820, AT2G33090, AT2G33300, AT2G33620, AT2G33855, AT2G34380, AT2G34540, AT2G35410, AT2G35420, AT2G35430, AT2G35900, AT2G37660, AT2G37840, AT2G38150, AT2G38350, AT2G38790, AT2G39855, AT2G40450, AT2G41415, AT2G41770, AT2G41780, AT2G42370, AT2G42960, AT2G43160, AT2G43340,
AT2G43700, AT2G43960, AT2G44090, AT2G44760, AT2G44930, AT2G45750, AT2G46170, AT2G47880, AT2G48075, AT3G01030, AT3G01085, AT3G01313, AT3G01316, AT3G02590, AT3G02650, AT3G03130, AT3G03140, AT3G03880, AT3G04150, AT3G04200, AT3G04545, AT3G04550, AT3G05150, AT3G05350, AT3G05905,
AT3G05990, AT3G06000, AT3G06220, AT3G06640, AT3G07570, AT3G07830, AT3G08520, AT3G08530, AT3G08670, AT3G09320, AT3G09510, AT3G09980, AT3G10320, AT3G10430, AT3G10440, AT3G10986, AT3G11350, AT3G11560, AT3G11770, AT3G12420, AT3G12730, AT3G12850, AT3G12860, AT3G13010, AT3G13230,
AT3G14855, AT3G15040, AT3G15534, AT3G16350, AT3G16510, AT3G16880, AT3G16930, AT3G17530, AT3G18120, AT3G18670, AT3G18680, AT3G19230, AT3G19235, AT3G19240, AT3G19615, AT3G19790, AT3G20200, AT3G20220, AT3G20260, AT3G20490, AT3G20680, AT3G21000, AT3G21130, AT3G21570, AT3G21755,
AT3G21781, AT3G22030, AT3G22104, AT3G22440, AT3G22690, AT3G22723, AT3G23175, AT3G23255, AT3G23880, AT3G24250, AT3G25200, AT3G25550, AT3G25590, AT3G26580, AT3G27230, AT3G28510, AT3G30705, AT3G42770, AT3G43430, AT3G43431, AT3G43623, AT3G43750, AT3G43940, AT3G43950, AT3G44006,
AT3G44760, AT3G45330, AT3G45390, AT3G45670, AT3G45730, AT3G45740, AT3G45760, AT3G45965, AT3G46260, AT3G46800, AT3G46870, AT3G46890, AT3G46920, AT3G46930, AT3G47180, AT3G48020, AT3G48210, AT3G48275, AT3G48400, AT3G48450, AT3G48510, AT3G49051, AT3G49305, AT3G49890, AT3G49970,
AT3G50190, AT3G50290, AT3G50835, AT3G50990, AT3G51320, AT3G51325, AT3G51580, AT3G52345, AT3G52350, AT3G53040, AT3G53490, AT3G53550, AT3G54000, AT3G54130, AT3G54780, AT3G56050, AT3G56160, AT3G56350, AT3G56360, AT3G56580, AT3G57020, AT3G57790, AT3G57950, AT3G58020, AT3G58210,
AT3G58250, AT3G58340, AT3G58400, AT3G58730, AT3G59110, AT3G59200, AT3G59455, AT3G59840, AT3G60050, AT3G60110, AT3G60328, AT3G60410, AT3G60560, AT3G63003, AT3G63006, AT3G63050, AT3G63290, AT3G63320, AT3G63360, AT4G00560, AT4G00600, AT4G00780, AT4G01810, AT4G02870, AT4G03285,
AT4G03290, AT4G03450, AT4G04090, AT4G04980, AT4G05240, AT4G05265, AT4G05270, AT4G05494, AT4G08530, AT4G08730, AT4G08740, AT4G09100, AT4G09120, AT4G09300, AT4G09940, AT4G09970, AT4G10596, AT4G12065, AT4G14615, AT4G15040, AT4G16230, AT4G16720, AT4G16745, AT4G17080, AT4G17210,
AT4G17260, AT4G17713, AT4G18100, AT4G18490, AT4G19820, AT4G20200, AT4G20430, AT4G21250, AT4G21260, AT4G21705, AT4G22754, AT4G22758, AT4G23510, AT4G28330, AT4G28430, AT4G28790, AT4G29450, AT4G29905, AT4G30030, AT4G30050, AT4G30310, AT4G30650, AT4G30872, AT4G31070, AT4G31620,
AT4G32440, AT4G32785, AT4G32790, AT4G33150, AT4G33170, AT4G33560, AT4G33610, AT4G33900, AT4G34215, AT4G34220, AT4G34930, AT4G35030, AT4G36120, AT4G36130, AT4G36610, AT4G36790, AT4G37170, AT4G37175, AT4G37510, AT4G37710, AT4G38050, AT4G38052, AT4G38552, AT4G38560, AT4G38870,
AT4G39290, AT4G39300, AT4G39530, AT5G02385, AT5G02460, AT5G03450, AT5G03452, AT5G03668, AT5G05880, AT5G05900, AT5G05910, AT5G06010, AT5G07135, AT5G09560, AT5G09770, AT5G09850, AT5G10210, AT5G10340, AT5G10660, AT5G11820, AT5G11830, AT5G11990, AT5G12236, AT5G12300, AT5G14011,
AT5G14510, AT5G14700, AT5G14990, AT5G15570, AT5G16420, AT5G17980, AT5G18090, AT5G18850, AT5G18910, AT5G18920, AT5G18970, AT5G19473, AT5G20885, AT5G22190, AT5G22660, AT5G22850, AT5G24390, AT5G24879, AT5G24880, AT5G24940, AT5G25102, AT5G25330, AT5G25430, AT5G25470, AT5G26100,
AT5G26114, AT5G28190, AT5G33370, AT5G35950, AT5G37050, AT5G37140, AT5G37320, AT5G37420, AT5G37540, AT5G37920, AT5G38250, AT5G38386, AT5G38390, AT5G38490, AT5G39230, AT5G39380, AT5G39940, AT5G40400, AT5G40690, AT5G40880, AT5G41550, AT5G41774, AT5G41780, AT5G42010, AT5G44375,
AT5G44550, AT5G44960, AT5G46105, AT5G46490, AT5G46640, AT5G48510, AT5G48690, AT5G48710, AT5G49320, AT5G49350, AT5G49640, AT5G49780, AT5G49900, AT5G51110, AT5G51260, AT5G52270, AT5G52330, AT5G52420, AT5G52780, AT5G53490, AT5G53635, AT5G53960, AT5G54365, AT5G54370, AT5G54850,
AT5G54855, AT5G54940, AT5G55150, AT5G55830, AT5G57270, AT5G57410, AT5G57760, AT5G59050, AT5G59055, AT5G59540, AT5G60060, AT5G60070, AT5G60520, AT5G62150, AT5G62340, AT5G62970, AT5G63690, AT5G64030, AT5G64220, AT5G64500, AT5G64780, AT5G65030, AT5G65130, AT5G65920, AT5G66050,
AT5G67410, AT5G67540, AT5G67640, ATK3, ATL63, ATPMEPCRD, ATPXG2, ATUBC2-1, BAG2, BAP2, BASL, BCS1, BGAL9, BGLU46, BHLH101, BHLH32, BOR5, BPS3, BRH1, BUB3.2, C/VIF1, CA2, CAN, CAT9, CAX6,
CBF2, CBL, CCL, CDC25, CDKC;1, CEL5, CER7, CID7, CIPK19, CKB3, CKL6, CKS, CLE1, CLE10, CLE12, CLE16, CLE22, CLE9, CNGC15, CNGC16, COBL6, cpHsc70-2, CPK16, CPK25, CPK26,
CRD1, CRF7, CRF8, CRK12, CRK13, CRK31, CRK36, CRL, CRT1b, CRY2, CSLB01, CSLB02, CTL2, CYC1BAT, CYCD7;1, CYP702A3, CYP706A7, CYP710A3, CYP71B34, CYP71B38, CYP71B9, CYP86C2, CYP88A3, CYP89A9, CYP96A1,
CYP96A2, DAZ2, DBR1, DHAR2, DJ1A, DOX1, DPD1, DRH1, DRP4A, DUR, EBS3, EC1.2, ECT8, EIR1, EMB1270, EMB2217, emb2731, ENDO5, ENODL20, ERL1, ESP, EXO70G2, EXO70H1, EXPA10, FBD1,
FDM3, FKBP13, FLA12, FLS5, FUM2, FUS12, FY, G3Pp2, GAD5, GATA23, GER1, GFAT, GGPS2, GH9B15, GH9B16, GLP10, GLP4, GLR2.4, GLYI8, GNA1, GSNAP, GSTF12, GSTF7, GSTU2, GUS2,
GXM3, HA8, HAC12, HCD1, HCF173, HDG7, HDH, hemf2, HGO, HIR2, HO4, HOL2, HSBP, HSFA3, HSFB4, HSL1, IAA29, IAA31, ICK1, ICK5, IDH-IV, ILL5, IPT2, IQD26, IRX1,
JAC1, KINESIN-13A, KLCR1, KLCR3, KOB1, KPL, LAC17, LCB1, LCR38, LCR55, LHT7, LPLAT2, LpxD1, LRX1, LUL2, MAP1B, MAP65-2, MAP65-9, MEB1, MEE48, MEF18, MGD1, MGP4, MIF3, MIOX2,
MIR156h, MIR172d, MIR822, MIR834, MKK8, ML3, MPK1, MPK20, MS2, MSS1, MTM1, MYB26, MYB40, MYB49, NAC010, NAC023, NAC046, NAC073, NAC077, NAC083, NAKR3, NAT7, NDP1, Nek7, NHL25,
NRPD1A, NYC1, OFP17, OPT5, OTP86, PAB1, PAP1, PAP18, PDE247, PDLP7, PDLP8, PDV2, PERK11, PERK9, PEX11D, PGSIP1, PHE1, PHT1;5, PI, PIF7, PIMT1, PIR121, PIRL6, PLA2-GAMMA, PLL5,
PMT1, PPa3, PPa5, PQL3, PRA8, PRMT10, PRMT6, PSB28, PSKR2, PTAC16, PTR5, PUM21, PUM22, PUP6, PWD, RAB28, RALFL19, RALFL20, RALFL24, RBL4, REM22, RGTA2, RIC4, RIC5, RID2,
RLK, RLM1, RLP20, RLP23, RLP30, RLP55, RLP7, ROC4, ROPGEF10, ROPGEF3, RPD1, RPK2, RR16, RR17, RR18, RR20, RTFL11, RTFL9, RTM2, RWA1, SAL2, SAUR20, SCE1, SCPL7, SCRL23,
SDH1-2, SDP1-LIKE, SEC15A, SERAT2;1, SHH1, SK13, SK21, SLK2, SmD3, SNL1, SPDS3, SPP1, SPPL5, SQS2, SRP2, STP6, SUT2, SVL4, SYP112, SYTB, SYTD, TBL14, TBL19, TCH2, TDX,
TET14, THFS, THO1, TOC33, TPS02, TPX2, TRFL4, TRM14, TRM3, U1A, U6-29, UBC29, UGD2, UGE3, UGT74B1, UGT76C1, UNE12, UNE14, UNE9, UXS3, VAB2, VAG2, VAMP724, VOZ2, VSR5,
WAK5, WIH3, XIC, XIP1, XLG1, XTH19, YKT61, YSL2, YUC8, ZFP11
